CAV1
Homo sapiens, miEAA, NPInter mature

microRNAs (74):
hsa-miR-101-3p, hsa-miR-105-3p, hsa-miR-1225-3p, hsa-miR-1277-3p, hsa-miR-128-3p, hsa-miR-1323, hsa-miR-143-3p, hsa-miR-144-3p, hsa-miR-148b-3p, hsa-miR-150-3p, hsa-miR-17-3p, hsa-miR-1914-3p, hsa-miR-199a-3p, hsa-miR-199b-3p, hsa-miR-19a-3p, hsa-miR-19b-1-5p, hsa-miR-205-3p, hsa-miR-2054, hsa-miR-216a-3p, hsa-miR-217-5p, hsa-miR-219a-2-3p, hsa-miR-222-3p, hsa-miR-223-3p, hsa-miR-27a-3p, hsa-miR-27b-3p,
hsa-miR-3074-3p, hsa-miR-30a-3p, hsa-miR-30d-3p, hsa-miR-30e-3p, hsa-miR-3120-3p, hsa-miR-3163, hsa-miR-335-3p, hsa-miR-34c-3p, hsa-miR-361-3p, hsa-miR-374a-3p, hsa-miR-4257, hsa-miR-4282, hsa-miR-4291, hsa-miR-4302, hsa-miR-4307, hsa-miR-448, hsa-miR-451a, hsa-miR-466, hsa-miR-483-3p, hsa-miR-493-3p, hsa-miR-508-3p, hsa-miR-512-3p, hsa-miR-513a-3p, hsa-miR-518a-3p, hsa-miR-527,
hsa-miR-544a, hsa-miR-545-3p, hsa-miR-548a-3p, hsa-miR-548a-5p, hsa-miR-548b-3p, hsa-miR-548c-3p, hsa-miR-548d-3p, hsa-miR-548e-3p, hsa-miR-548f-3p, hsa-miR-548h-5p, hsa-miR-548i, hsa-miR-548j-5p, hsa-miR-548k, hsa-miR-548l, hsa-miR-548n, hsa-miR-548o-3p, hsa-miR-548p, hsa-miR-548t-5p, hsa-miR-548w, hsa-miR-548x-3p, hsa-miR-559, hsa-miR-562, hsa-miR-568, hsa-miR-935
